Organism: Homo sapiens
Source: miEAA, miRTarBase mature

microRNAs (43):
- hsa-let-7a-5p
- hsa-miR-129-5p
- hsa-miR-133a-3p
- hsa-miR-133b
- hsa-miR-143-5p
- hsa-miR-190a-3p
- hsa-miR-19a-3p
- hsa-miR-19b-3p
- hsa-miR-3199
- hsa-miR-365a-5p
- hsa-miR-365b-5p
- hsa-miR-3690
- hsa-miR-383-3p
- hsa-miR-3909
- hsa-miR-3944-5p
- hsa-miR-4254
- hsa-miR-4258
- hsa-miR-4261
- hsa-miR-4485-5p
- hsa-miR-4659a-5p
- hsa-miR-4659b-5p
- hsa-miR-4769-3p
- hsa-miR-4793-5p
- hsa-miR-4795-3p
- hsa-miR-5011-5p
- hsa-miR-548aa
- hsa-miR-548ap-3p
- hsa-miR-548as-3p
- hsa-miR-548at-3p
- hsa-miR-548ay-3p
- hsa-miR-548t-3p
- hsa-miR-5693
- hsa-miR-590-3p
- hsa-miR-6499-3p
- hsa-miR-6817-5p
- hsa-miR-6852-3p
- hsa-miR-6881-3p
- hsa-miR-7108-3p
- hsa-miR-7977
- hsa-miR-8052
- hsa-miR-875-3p
- hsa-miR-877-3p
- hsa-miR-96-3p

microRNA set: ANGEL2
